Organism: Rattus norvegicus
Source: Gene Ontology annotations
Aspect: biological process
Evidence codes: ISO sequence orthology

Genes annotated directly: involved in, ISO (4):
Sfpq, Hnrnpu, Pura, Stau1

GO term: dendritic transport of messenger ribonucleoprotein complex
The directed movement of a messenger ribonucleoprotein complex along microtubules in nerve cell dendrites.
Identifier: GO:0098963
Synonyms: dendritic transport of mRNA RNP complex
Parent terms: is a dendritic transport
